Organism: Mus musculus
Source: Gene Ontology annotations
Aspect: biological process
Evidence codes: IBA biological aspect of ancestor; IDA direct assay; IEA electronic annotation; IMP mutant phenotype; ISO sequence orthology; ISS sequence or structural similarity

Genes annotated directly (14):
- Ccl19 (C-C motif chemokine ligand 19): involved in, IDA PMID:15845453
- Ccl21a (C-C motif chemokine ligand 21 (serine)): involved in, IDA PMID:15845453
- Cd2ap (CD2-associated protein): acts upstream of or within, IMP PMID:14512504
- Cd6 (CD6 antigen): involved in, ISS; IEA; ISO
- Cd81 (CD81 antigen): involved in, ISS; IEA; ISO
- Dlg1 (discs large MAGUK scaffold protein 1): acts upstream of or within, IMP PMID:15699074
- Dock2 (dedicator of cyto-kinesis 2): acts upstream of or within, IMP PMID:12871644
- Dock8 (dedicator of cytokinesis 8): acts upstream of or within, IMP PMID:22006977
- Ephb1 (Eph receptor B1): acts upstream of or within, ISO PMID:17310244
- Git1 (GIT ArfGAP 1): acts upstream of or within, ISO PMID:17310244
- Msn (moesin): involved in, ISS; IEA; ISO
- Nck2 (non-catalytic region of tyrosine kinase adaptor protein 2): acts upstream of or within, ISO PMID:17310244
- Prf1 (perforin 1 (pore forming protein)): involved in, IBA; IEA; ISO
- Spag6l (sperm associated antigen 6-like): acts upstream of or within, IMP (occurs in cytotoxic T cell) PMID:27169488

GO term: immunological synapse formation
The formation of an area of close contact between a lymphocyte (T-, B-, or natural killer cell) and a target cell through the clustering of particular signaling and adhesion molecules and their associated membrane rafts on both the lymphocyte and target cell, which facilitates activation of the lymphocyte, transfer of membrane from the target cell to the lymphocyte, and in some situations killing of the target cell through release of secretory granules and/or death-pathway ligand-receptor interaction.
Identifier: GO:0001771
Synonyms: formation of immunological synapse
Parent terms: is a cell-cell recognition; part of lymphocyte activation
